Gene set: P4(WBbt:0006773)
Species: Caenorhabditis elegans
Database: WormEnrichr library Anatomic Associations WormBase 2018
Set type: genes associated with an anatomical structure

Genes (30):
- apr-1 (Adenomatous polyposis coli protein;Adenomatous polyposis coli protein-related protein 1)
- ceh-20 (Homeobox protein ceh-20)
- cul-2 (Cullin-2)
- cye-1 (G1/S-specific cyclin-E)
- daf-12 (Nuclear hormone receptor HR3;Nuclear hormone receptor family member daf-12)
- daf-3 (Smad protein daf-3)
- dpy-19 (C-mannosyltransferase dpy-19)
- dpy-7 (Cuticle collagen dpy-7)
- egl-18 (Putative transcription factor egl-18)
- elt-3 (Transcription factor elt-3)
- ets-4 (Transcription factor ets-4)
- hbl-1 (C2H2-type domain-containing protein;Hunchback-like protein)
- hlh-3 (Helix-loop-helix protein 3)
- let-502 (Rho-associated protein kinase let-502)
- let-70 (Ubiquitin-conjugating enzyme E2 2)
- lin-39 (Homeobox protein lin-39)
- lpr-1 (Lipocalin domain-containing protein;Lipocln_cytosolic_FA-bd_dom domain-containing protein)
- nhr-25 (Nuclear hormone receptor family member nhr-25)
- nhr-40 (Nuclear hormone receptor family member nhr-40)
- nos-2 (Nanos-type domain-containing protein)
- plx-1 (Sema domain-containing protein)
- psa-3 (Transcriptional coregulator psa-3)
- qua-1 (Protein qua-1)
- ref-2 (Zinc finger transcription factor ref-2)
- unc-40 (Netrin receptor unc-40)
- unc-6 (Netrin unc-6)
- unc-73 (CRAL-TRIO domain-containing protein;DH domain-containing protein;Rho guanine nucleotide exchange factor 26;Triple functional domain protein)
- unc-83 (KASH domain-containing protein;Nuclear migration protein unc-83)
- vab-15 (Homeobox protein vab-15)
- xnd-1 (X chromosome NonDisjunction factor)
